# PMC2651433__F4

Organism: Homo sapiens
Source: Harmonizome dataset PFOCR Pathway Figure Associations 2023
Set type: pathway

The Importance of NAD in Multiple Sclerosis. (Pathway Figure Optical Character Recognition, )

Genes (24):
- CD38 (CD38 molecule)
- IFNG (interferon gamma)
- PARG (poly(ADP-ribose) glycohydrolase)
- PARP1 (poly(ADP-ribose) polymerase 1)
- PARP10 (poly(ADP-ribose) polymerase family member 10)
- PARP11 (poly(ADP-ribose) polymerase family member 11)
- PARP12 (poly(ADP-ribose) polymerase family member 12)
- PARP14 (poly(ADP-ribose) polymerase family member 14)
- PARP15 (poly(ADP-ribose) polymerase family member 15)
- PARP16 (poly(ADP-ribose) polymerase family member 16)
- PARP2 (poly(ADP-ribose) polymerase 2)
- PARP3 (poly(ADP-ribose) polymerase family member 3)
- PARP4 (poly(ADP-ribose) polymerase family member 4)
- PARP6 (poly(ADP-ribose) polymerase family member 6)
- PARP8 (poly(ADP-ribose) polymerase family member 8)
- PARP9 (poly(ADP-ribose) polymerase family member 9)
- SIRT1 (sirtuin 1)
- SIRT2 (sirtuin 2)
- SIRT3 (sirtuin 3)
- SIRT4 (sirtuin 4)
- SIRT5 (sirtuin 5)
- SIRT6 (sirtuin 6)
- SIRT7 (sirtuin 7)
- TRPM2 (transient receptor potential cation channel subfamily M member 2)

Study: PMC2651433
Link: https://pfocr.wikipathways.org/figures/PMC2651433__F4.html
